# Chromosomal triplication

Organism: Homo sapiens
Source: Enrichr library Rare Diseases AutoRIF ARCHS4 Predictions
Set type: genes associated with a disease
Resource: https://amp.pharm.mssm.edu/geneshot/

Genes (200):
ABCC1, ACIN1, ACTR2, ADAR, ADCY7, AKNA, AKT1, ANAPC2, AP5B1, ARAP1, ARHGAP30, ARHGAP4, ARHGAP45, ARHGEF1, ARHGEF11, ARHGEF18, ARHGEF2, ATP2A3, ATXN2L, ATXN7L3, BAZ2A, BLTP2, CABIN1, CARMIL2, CCAR2,
CHD3, CHPF2, CHST11, CIC, CLASRP, CLCN7, CMTR1, CNOT3, CPSF7, CRTC2, CSK, CSNK1G2, CTDSP1, CTDSP2, CYTH1, DCAF15, DDX17, DENND4B, DHX38, DIAPH1, DNM2, DOCK2, DOCK8, EHBP1L1, ELF4,
ELL, EML3, FAM53B, FBRS, FMNL1, FURIN, GAK, GATAD2A, GMIP, GNAI2, GRK2, GRK6, HCLS1, HDAC7, HIRA, HLA-A, HNRNPL, HNRNPUL1, HTT, HUWE1, IGF2R, IKZF1, IL4R, INPPL1, INTS1,
ISY1-RAB43, KDM2A, KDM5C, KHNYN, KLF13, KMT2B, LAPTM5, LCP1, LDB1, LENG8, LRCH4, LYN, MAN2B1, MAP3K3, MAPKAPK2, MCL1, MEF2D, MGAT1, MINK1, MLLT6, MOGS, MSN, MYH9, MYO1G, MYO9B,
NADK, NBEAL2, NCKAP1L, NCOR2, NFKB2, NLRC5, NOP9, NRROS, NUMA1, NUP210, OGFR, PACS1, PACSIN2, PARP10, PBX2, PCNX3, PHRF1, PICALM, PIK3R5, PLCB2, PLEKHM2, PNPLA6, POLR2A, POM121, PPP1R18,
PPP1R9B, PPP6R1, PRKCD, PRPF8, PRRC2A, PTK2B, PTPN6, RAB35, RAPGEF1, RASA3, RELT, REXO1, RIN3, RNF169, RP11-488L18.4, RPS6KA1, SART1, SBF1, SBNO2, SEC16A, SEPTIN9, SF1, SH3BP1, SIPA1, SMAP2,
SMCR8, SMG5, SNRNP70, SP1, SRCAP, SRRM2, STAT5B, STAT6, STK40, SUN2, SUPT6H, SZRD1, TAOK2, TATDN2, TBC1D2B, TCF20, TCIRG1, TEP1, TGFB1, TGOLN2, THEMIS2, TLN1, TMC6, TMEM127, TMEM259,
TNIP1, TRAPPC10, TRAPPC14, TRIM25, TRIP12, TRRAP, TYK2, U2AF2, UBR4, UBTF, UNC13D, UPF1, USF2, USP19, VASP, WAS, WDR81, WDTC1, WIPF1, XAB2, XPO6, ZDHHC5, ZNF592, ZNF710, ZNF865
